Organism: Xenopus laevis
Source: Gene Ontology annotations
Aspect: biological process
Evidence codes: ISS sequence or structural similarity

Genes annotated directly (1):
- nsun4.S (NOP2/Sun RNA methyltransferase 4 S homeolog): acts upstream of or within, ISS

Further genes annotated to more specific terms (1):
pnpt1.S

GO term: mitochondrial RNA catabolic process
The chemical reactions and pathways resulting in the breakdown of RNA transcribed from the mitochondrial genome and occurring in the mitochondrion.
Identifier: GO:0000957
Parent terms: is a mitochondrial RNA metabolic process; is a RNA catabolic process
Child terms with annotated genes: mitochondrial mRNA catabolic process (1)
